Organism: Mus musculus
Source: miEAA, miRBase Seed family mature

microRNAs (1):
mmu-miR-692

microRNA set: UCUCUUU
